Compounds and their targets, Probes & Drugs
Organism: Homo sapiens

PD191695: SCN9A (biochemical pActivity 5.6; cellular pActivity 5.6)
PD192275: SCN9A (biochemical pActivity 5.6; cellular pActivity 5.6)
PD190640: SCN9A (biochemical pActivity 5.7)
PD190746: SCN9A (biochemical pActivity 5.7)
PD190747: SCN9A (biochemical pActivity 5.7)
PD190887: SCN9A (biochemical pActivity 5.7)
PD191024: SCN9A (biochemical pActivity 5.7)
PD191159: SCN9A (biochemical pActivity 5.7)
PD191381: SCN9A (biochemical pActivity 5.7)
PD181602: SCN9A (biochemical pActivity 5.71)
PD191765: SCN9A (biochemical pActivity 5.71; cellular pActivity 5.71)
PD192280: SCN9A (biochemical pActivity 5.71; cellular pActivity 5.71)
PD190639: SCN9A (biochemical pActivity 5.72)
PD190886: SCN9A (biochemical pActivity 5.72)
PD191277: SCN9A (biochemical pActivity 5.72)
PD191383: SCN9A (biochemical pActivity 5.72)
PD191493: SCN9A (biochemical pActivity 5.72)
PD189743: SCN9A (biochemical pActivity 5.72; cellular pActivity 5.72)
PD190086: SCN9A (biochemical pActivity 5.72; cellular pActivity 5.72)
PD191679: SCN9A (biochemical pActivity 5.72; cellular pActivity 5.72)
PD191784: SCN9A (biochemical pActivity 5.72; cellular pActivity 5.72)
PD190745: SCN9A (biochemical pActivity 5.73)
PD191023: SCN9A (biochemical pActivity 5.73)
PD191276: SCN9A (biochemical pActivity 5.73)
PD189207: SCN9A (biochemical pActivity 5.74)
PD190744: SCN9A (biochemical pActivity 5.74)
PD191022: SCN9A (biochemical pActivity 5.74)
PD191156: SCN9A (biochemical pActivity 5.74)
PD191157: SCN9A (biochemical pActivity 5.74)
PD191158: SCN9A (biochemical pActivity 5.74)
PD191275: SCN9A (biochemical pActivity 5.74)
PD191492: SCN9A (biochemical pActivity 5.74)
PD191897: SCN9A (biochemical pActivity 5.74); SCN1A (biochemical pActivity 5.57); SCN5A (biochemical pActivity 4.89)
PD190104: SCN9A (biochemical pActivity 5.74; cellular pActivity 5.74)
PD191752: SCN9A (biochemical pActivity 5.74; cellular pActivity 5.75)
PD192298: SCN9A (biochemical pActivity 5.74; cellular pActivity 5.75)
PD192404: SCN9A (biochemical pActivity 5.74; cellular pActivity 5.75)
PD192101: SCN9A (biochemical pActivity 5.74; cellular pActivity 5.75); CYP2C9 (biochemical pActivity 5.4)
PD191274: SCN9A (biochemical pActivity 5.75)
PD191021: SCN9A (biochemical pActivity 5.76)
